Pathway: protease mediated signaling via protease-activated receptor 1
Species: Rattus norvegicus
Database: Rat Genome Database Pathway Ontology annotations
Description: Protease-activated receptor 1 (PAR1/F2R) is primarily a target of coagulation factor 2, thrombin, but other proteases can prompt or disarm it. PAR1 signaling plays many roles in the immune, cardiovascular and nervous system.
Identifier: PW:0002607
Parent terms: is a protease mediated signaling pathway
Evidence codes: ISO sequence orthology

Genes annotated directly (4):
- Procr (protein C receptor): ISO PMID:23809128
- Proc (protein C, inactivator of coagulation factors Va and VIIIa): ISO PMID:23809128
- F2r (coagulation factor II (thrombin) receptor): ISO PMID:23809128; ISO PMID:27126649
- F2 (coagulation factor II, thrombin): ISO PMID:27126649
